# PD233001

Organism: Homo sapiens
Source: Probes & Drugs

Targets (5):
- KMT2A (lysine methyltransferase 2A): biochemical pActivity 4.85
- MAPT (microtubule associated protein tau): biochemical pActivity 4.82
- MEN1 (menin 1): biochemical pActivity 4.85
- NPSR1 (neuropeptide S receptor 1): biochemical pActivity 5.1
- SKA: biochemical pActivity 4.94
